Transcription factor: ZNF644 (zinc finger protein 644)
Species: Homo sapiens
Database: ChEA3 tissue library, endocrine glands
Content: genes co-expressed with the factor in samples of this tissue

Co-expressed genes (300):
RBM15, CHD1, ARHGAP5, SMG1, ZNF460, KLHL11, LIN54, ZNF800, ZNF805, RIF1, AC008072.1, USP37, PPP1R12A, ZNF484, FHIP1A, DDX18P1, NOTCH2, PWWP2A, NOTCH2NLA, REV3L, TYRO3P, SCAF8, NPAT, ZBED6, ZNF782,
PTAR1, RLIM, UHRF2, SMCHD1, ZNF654, NUFIP2, REST, SMG1P3, TOGARAM1, SPAG9, UBE4A, CELF1, TET2, RELL1, ZNF292, CENPC, RP11-1070B7.3, RP11-393I2.2, LCORL, RBM27, SP4, ANKRD17, GCNT7, NBPF19, ZNF627,
FRYL, LTN1, FNDC3B, RPRD1B, ADAM20, BRAF, MFAP3, CFAP69, TUT7, OMG, ZBTB11, RBM12, PHB1P12, ZNF407, MKLN1, EXOC8, ZSWIM6, RP11-767N6.2, CCNH, CTDSPL2, ZNF146, RALGAPA1P1, MORC3, LIN7C, MYSM1,
SRFBP1, ZNF441, BDP1, CCNT1, DDX6, PEAK1, DNTTIP2, H1-4, SKIL, MARK2P8, RP4-814D15.1, HBP1, WDR36, TFPI, RP11-665C16.1, AKAP9, RASAL2, ZKSCAN8, HMGB1P14, RP11-225N10.3, ADAM17, TMPPE, TAS2R18P, USP24, FERMT2,
RP5-1021I20.4, NUP98, FAM241A, RLF, ERBIN, PPP1R15B, CTD-2540L5.9, AC092881.1, CTBP2P8, MAPK6P3, XRCC3, AC004980.7, BRWD3, NUP153, SLC39A14, ZBTB34, BARD1, SFT2D2, RNF169, RP11-160A9.3, B3GNT5, ZNF721, BLZF1, CBX5P1, RAD17P2,
CTD-2522E6.4, PUM1, NUP58, XRCC2, ZNF808, SMG1P5, ZNF17, KDM6A, DYRK1A, MTND4P32, ZNF136, MBNL1, MTND5P26, LYST, CHD8, PLCG2, ZCCHC2, RP11-114M5.1, ZNF473, NBPF9, GAPVD1, KANSL1, GREB1L, ZNF324, RNGTT,
AGFG1, RP11-123C21.3, RAB8B, IFRD1, INSYN2A, UBE3A, FANCB, DENND4C, HTN1, PNRC2, PPP6R3, RP11-18B3.2, ZNF695, RP11-474L11.5, AHR, SLC19A2, ZNF35, TEX35, NEDD4, RAPGEF6, RP11-75A9.3, KMT2A, RP1-224A6.8, RP11-157K17.5, TAF4B,
HNRNPA1P68, KRT18P57, ZNF625, PDHA1P1, GNA13, BLOC1S6, CLDND1, TAS2R19, PKN2, ZBTB10, AP002962.1, YES1, TNPO1, GAS2L3, MAGEA3, FAM111B, RRN3, BTBD1, ALMS1, RP11-63K6.1, SMG1P1, CRYZP1, CNTRL, RP11-274B21.1, RPAP2,
ZNF586, RRAGD, PAXBP1, SON, TPST1, CBL, AL136097.1, KMT2C, LARP1B, DYRK3, RP11-201O14.1, SOCS4, ASH1L, TMEM14EP, FAT1, RP11-950K24.2, SUMO4, RP11-406H23.5, HECTD2, BACH1, ATF2, MIPOL1, FBXO32, ARL5B, MAP3K4,
RBL1, RP11-47I22.4, AC092641.2, RP11-737O24.3, SEPTIN7P6, EPHA5, RP11-173G21.1, ZNF394, RIMBP3C, TMEM38B, ZNF451, MMP16, GNG12, VMA21, ZNF649, HIVEP2, DIS3, RP11-272L13.4, RCOR1, COX6A1P2, AC073052.1, UGGT2, ATP8A2P2, UBN2, UBXN7,
RP11-77K12.1, CPD, TP53BP1, CTD-2017C7.3, ZNF184, DZIP1L, MTCYBP32, USPL1, TAS2R30, PMS2P3, PDE12, MDN1, NR3C1, TATDN1P1, AFG2B, MAGEC2, CLTC, CHD2, RBBP4, USP36, FERP1, RP11-192M23.1, FEM1C, JMJD1C, RP11-156P1.2,
TAS2R50, HMGB3P14, DHX8, SH3RF1, RPL7AP65, ARHGAP12, SAMD11P1, SLC68A2P, CDK14, SWT1, TRPC4, HECA, SRPK2, MAGEA2, MOB1A, TTI1, DHX15, GNRH1, LCLAT1, UTP20, RP11-235P11.1, MAPK6, KIAA1328, ATP2B1, ZSCAN20
